Organism: Rattus norvegicus
Source: Gene Ontology annotations
Aspect: biological process
Evidence codes: IBA biological aspect of ancestor; IDA direct assay; ISO sequence orthology

Genes annotated directly (4):
- Apobec3 (apolipoprotein B mRNA editing enzyme catalytic subunit 3): involved in, IBA; ISO
- Cdadc1 (cytidine and dCMP deaminase domain containing 1): involved in, ISO
- Aicda (activation-induced cytidine deaminase): involved in, IBA
- Apobec1 (apolipoprotein B mRNA editing enzyme catalytic subunit 1): involved in, IDA PMID:12697753

GO term: DNA cytosine deamination
The removal of an amino group from a cytosine residue in DNA, forming a uracil residue.
Identifier: GO:0070383
Parent terms: is a DNA deamination
